Organism: Homo sapiens
Source: miEAA, MNDR precursor

microRNAs (545):
hsa-let-7a-1, hsa-let-7a-2, hsa-let-7a-3, hsa-let-7b, hsa-let-7c, hsa-let-7d, hsa-let-7e, hsa-let-7f-1, hsa-let-7f-2, hsa-let-7g, hsa-let-7i, hsa-mir-1-1, hsa-mir-1-2, hsa-mir-100, hsa-mir-101-1, hsa-mir-101-2, hsa-mir-103a-1, hsa-mir-103a-2, hsa-mir-103b-1, hsa-mir-103b-2, hsa-mir-105-1, hsa-mir-105-2, hsa-mir-106a, hsa-mir-106b, hsa-mir-107,
hsa-mir-10a, hsa-mir-10b, hsa-mir-1179, hsa-mir-1180, hsa-mir-1181, hsa-mir-1183, hsa-mir-1202, hsa-mir-1207, hsa-mir-122, hsa-mir-1224, hsa-mir-1227, hsa-mir-1228, hsa-mir-1229, hsa-mir-1231, hsa-mir-1233-1, hsa-mir-1233-2, hsa-mir-1234, hsa-mir-1236, hsa-mir-124-1, hsa-mir-124-2, hsa-mir-124-3, hsa-mir-1245a, hsa-mir-1245b, hsa-mir-1246, hsa-mir-1247,
hsa-mir-1249, hsa-mir-1256, hsa-mir-1258, hsa-mir-125a, hsa-mir-125b-1, hsa-mir-125b-2, hsa-mir-126, hsa-mir-1260a, hsa-mir-1266, hsa-mir-127, hsa-mir-1271, hsa-mir-1273c, hsa-mir-1275, hsa-mir-128-1, hsa-mir-128-2, hsa-mir-1285-1, hsa-mir-1285-2, hsa-mir-1286, hsa-mir-1287, hsa-mir-129-1, hsa-mir-129-2, hsa-mir-1290, hsa-mir-1293, hsa-mir-1296, hsa-mir-1297,
hsa-mir-1299, hsa-mir-1301, hsa-mir-1302-1, hsa-mir-1302-2, hsa-mir-1302-3, hsa-mir-1302-4, hsa-mir-1302-5, hsa-mir-1302-6, hsa-mir-1302-7, hsa-mir-1302-8, hsa-mir-1303, hsa-mir-1305, hsa-mir-130a, hsa-mir-130b, hsa-mir-132, hsa-mir-1322, hsa-mir-1323, hsa-mir-133a-1, hsa-mir-133a-2, hsa-mir-133b, hsa-mir-134, hsa-mir-135a-1, hsa-mir-135a-2, hsa-mir-135b, hsa-mir-136,
hsa-mir-138-1, hsa-mir-138-2, hsa-mir-139, hsa-mir-140, hsa-mir-141, hsa-mir-142, hsa-mir-143, hsa-mir-144, hsa-mir-145, hsa-mir-1469, hsa-mir-146a, hsa-mir-146b, hsa-mir-1471, hsa-mir-147a, hsa-mir-147b, hsa-mir-148a, hsa-mir-148b, hsa-mir-149, hsa-mir-150, hsa-mir-151a, hsa-mir-151b, hsa-mir-152, hsa-mir-153-1, hsa-mir-153-2, hsa-mir-154,
hsa-mir-155, hsa-mir-15a, hsa-mir-15b, hsa-mir-16-1, hsa-mir-16-2, hsa-mir-17, hsa-mir-181a-1, hsa-mir-181a-2, hsa-mir-181b-1, hsa-mir-181b-2, hsa-mir-181c, hsa-mir-181d, hsa-mir-182, hsa-mir-1827, hsa-mir-183, hsa-mir-184, hsa-mir-185, hsa-mir-186, hsa-mir-187, hsa-mir-188, hsa-mir-18a, hsa-mir-18b, hsa-mir-1909, hsa-mir-190a, hsa-mir-190b,
hsa-mir-191, hsa-mir-1915, hsa-mir-192, hsa-mir-193a, hsa-mir-193b, hsa-mir-194-1, hsa-mir-194-2, hsa-mir-195, hsa-mir-196a-1, hsa-mir-196a-2, hsa-mir-196b, hsa-mir-197, hsa-mir-198, hsa-mir-199a-1, hsa-mir-199a-2, hsa-mir-199b, hsa-mir-19a, hsa-mir-19b-1, hsa-mir-19b-2, hsa-mir-200a, hsa-mir-200b, hsa-mir-200c, hsa-mir-202, hsa-mir-204, hsa-mir-205,
hsa-mir-208a, hsa-mir-208b, hsa-mir-20a, hsa-mir-20b, hsa-mir-21, hsa-mir-210, hsa-mir-211, hsa-mir-2110, hsa-mir-212, hsa-mir-214, hsa-mir-215, hsa-mir-216a, hsa-mir-216b, hsa-mir-217, hsa-mir-218-1, hsa-mir-218-2, hsa-mir-22, hsa-mir-221, hsa-mir-222, hsa-mir-223, hsa-mir-224, hsa-mir-2355, hsa-mir-23a, hsa-mir-23b, hsa-mir-24-1,
hsa-mir-24-2, hsa-mir-25, hsa-mir-26a-1, hsa-mir-26a-2, hsa-mir-26b, hsa-mir-27a, hsa-mir-27b, hsa-mir-28, hsa-mir-2861, hsa-mir-296, hsa-mir-297, hsa-mir-298, hsa-mir-299, hsa-mir-29a, hsa-mir-29b-1, hsa-mir-29b-2, hsa-mir-29c, hsa-mir-300, hsa-mir-301a, hsa-mir-301b, hsa-mir-302a, hsa-mir-302b, hsa-mir-302c, hsa-mir-302d, hsa-mir-302e,
hsa-mir-302f, hsa-mir-30a, hsa-mir-30b, hsa-mir-30c-1, hsa-mir-30c-2, hsa-mir-30d, hsa-mir-30e, hsa-mir-31, hsa-mir-3130-1, hsa-mir-3130-2, hsa-mir-3148, hsa-mir-3151, hsa-mir-3163, hsa-mir-3179-1, hsa-mir-3179-2, hsa-mir-3179-3, hsa-mir-3186, hsa-mir-3196, hsa-mir-32, hsa-mir-320a, hsa-mir-320b-1, hsa-mir-320b-2, hsa-mir-320c-1, hsa-mir-320c-2, hsa-mir-320d-1,
hsa-mir-320d-2, hsa-mir-320e, hsa-mir-323a, hsa-mir-323b, hsa-mir-324, hsa-mir-325, hsa-mir-326, hsa-mir-328, hsa-mir-329-1, hsa-mir-329-2, hsa-mir-330, hsa-mir-331, hsa-mir-335, hsa-mir-337, hsa-mir-338, hsa-mir-339, hsa-mir-33a, hsa-mir-33b, hsa-mir-340, hsa-mir-342, hsa-mir-345, hsa-mir-346, hsa-mir-34a, hsa-mir-34b, hsa-mir-34c,
hsa-mir-361, hsa-mir-362, hsa-mir-363, hsa-mir-365a, hsa-mir-365b, hsa-mir-367, hsa-mir-369, hsa-mir-370, hsa-mir-371a, hsa-mir-372, hsa-mir-373, hsa-mir-374a, hsa-mir-374b, hsa-mir-375, hsa-mir-376a-1, hsa-mir-376a-2, hsa-mir-376b, hsa-mir-376c, hsa-mir-377, hsa-mir-378a, hsa-mir-378b, hsa-mir-378c, hsa-mir-378d-1, hsa-mir-378d-2, hsa-mir-378e,
hsa-mir-378f, hsa-mir-378g, hsa-mir-378h, hsa-mir-378i, hsa-mir-379, hsa-mir-381, hsa-mir-382, hsa-mir-383, hsa-mir-384, hsa-mir-3940, hsa-mir-409, hsa-mir-410, hsa-mir-411, hsa-mir-421, hsa-mir-422a, hsa-mir-423, hsa-mir-424, hsa-mir-425, hsa-mir-4257, hsa-mir-429, hsa-mir-4306, hsa-mir-431, hsa-mir-432, hsa-mir-433, hsa-mir-448,
hsa-mir-449a, hsa-mir-449b, hsa-mir-449c, hsa-mir-450a-1, hsa-mir-450a-2, hsa-mir-450b, hsa-mir-451a, hsa-mir-451b, hsa-mir-452, hsa-mir-454, hsa-mir-455, hsa-mir-483, hsa-mir-484, hsa-mir-485, hsa-mir-487a, hsa-mir-487b, hsa-mir-488, hsa-mir-489, hsa-mir-490, hsa-mir-491, hsa-mir-492, hsa-mir-493, hsa-mir-494, hsa-mir-495, hsa-mir-497,
hsa-mir-498, hsa-mir-499a, hsa-mir-499b, hsa-mir-500a, hsa-mir-500b, hsa-mir-501, hsa-mir-502, hsa-mir-503, hsa-mir-504, hsa-mir-505, hsa-mir-506, hsa-mir-507, hsa-mir-508, hsa-mir-509-1, hsa-mir-509-2, hsa-mir-509-3, hsa-mir-510, hsa-mir-511, hsa-mir-512-1, hsa-mir-512-2, hsa-mir-513a-1, hsa-mir-513a-2, hsa-mir-513b, hsa-mir-513c, hsa-mir-514a-1,
hsa-mir-514a-2, hsa-mir-514a-3, hsa-mir-515-1, hsa-mir-515-2, hsa-mir-516a-1, hsa-mir-516a-2, hsa-mir-516b-1, hsa-mir-516b-2, hsa-mir-517a, hsa-mir-517c, hsa-mir-518a-1, hsa-mir-518a-2, hsa-mir-518b, hsa-mir-518c, hsa-mir-518e, hsa-mir-518f, hsa-mir-519a-1, hsa-mir-519a-2, hsa-mir-519b, hsa-mir-519c, hsa-mir-519d, hsa-mir-519e, hsa-mir-520a, hsa-mir-520b, hsa-mir-520c,
hsa-mir-520d, hsa-mir-520e, hsa-mir-520f, hsa-mir-520g, hsa-mir-520h, hsa-mir-521-1, hsa-mir-521-2, hsa-mir-522, hsa-mir-523, hsa-mir-524, hsa-mir-525, hsa-mir-526a-1, hsa-mir-526a-2, hsa-mir-526b, hsa-mir-527, hsa-mir-532, hsa-mir-539, hsa-mir-542, hsa-mir-544a, hsa-mir-544b, hsa-mir-545, hsa-mir-548a-1, hsa-mir-548a-2, hsa-mir-548a-3, hsa-mir-548b,
hsa-mir-548c, hsa-mir-548d-1, hsa-mir-548d-2, hsa-mir-550a-1, hsa-mir-550a-2, hsa-mir-550a-3, hsa-mir-550b-1, hsa-mir-550b-2, hsa-mir-551a, hsa-mir-552, hsa-mir-557, hsa-mir-561, hsa-mir-564, hsa-mir-567, hsa-mir-569, hsa-mir-570, hsa-mir-571, hsa-mir-572, hsa-mir-574, hsa-mir-575, hsa-mir-577, hsa-mir-582, hsa-mir-583, hsa-mir-584, hsa-mir-589,
hsa-mir-590, hsa-mir-591, hsa-mir-592, hsa-mir-593, hsa-mir-595, hsa-mir-596, hsa-mir-598, hsa-mir-599, hsa-mir-600, hsa-mir-601, hsa-mir-602, hsa-mir-603, hsa-mir-605, hsa-mir-608, hsa-mir-610, hsa-mir-611, hsa-mir-612, hsa-mir-614, hsa-mir-615, hsa-mir-616, hsa-mir-617, hsa-mir-619, hsa-mir-621, hsa-mir-622, hsa-mir-624,
hsa-mir-625, hsa-mir-627, hsa-mir-628, hsa-mir-629, hsa-mir-630, hsa-mir-632, hsa-mir-633, hsa-mir-635, hsa-mir-636, hsa-mir-637, hsa-mir-638, hsa-mir-640, hsa-mir-641, hsa-mir-642a, hsa-mir-642b, hsa-mir-646, hsa-mir-647, hsa-mir-648, hsa-mir-650, hsa-mir-652, hsa-mir-654, hsa-mir-655, hsa-mir-657, hsa-mir-658, hsa-mir-659,
hsa-mir-660, hsa-mir-661, hsa-mir-662, hsa-mir-663a, hsa-mir-663b, hsa-mir-668, hsa-mir-671, hsa-mir-675, hsa-mir-7-1, hsa-mir-7-2, hsa-mir-7-3, hsa-mir-708, hsa-mir-711, hsa-mir-718, hsa-mir-744, hsa-mir-758, hsa-mir-760, hsa-mir-765, hsa-mir-766, hsa-mir-767, hsa-mir-769, hsa-mir-873, hsa-mir-874, hsa-mir-885, hsa-mir-9-1,
hsa-mir-9-2, hsa-mir-9-3, hsa-mir-922, hsa-mir-92a-1, hsa-mir-92a-2, hsa-mir-92b, hsa-mir-93, hsa-mir-933, hsa-mir-935, hsa-mir-938, hsa-mir-941-1, hsa-mir-941-3, hsa-mir-941-4, hsa-mir-942, hsa-mir-944, hsa-mir-95, hsa-mir-96, hsa-mir-98, hsa-mir-99a, hsa-mir-99b

microRNA set: Psychotic disorder
